Relations of Homo sapiens GABRA4 in curated interaction databases, through Pathway Commons

GABRA4 interacts with APP (BioGRID) [PMID 21244100, 21832049]; DGAT1 (IntAct/BioGRID) [PMID 21988832]; GABRA1 (HPRD) [PMID 8175718]; GABRA2 (HPRD) [PMID 8175718]; GABRA3 (HPRD) [PMID 8175718]; GABRA6 (HPRD) [PMID 8175718]; GABRB2 (HPRD) [PMID 8175718]; GABRB3 (HPRD) [PMID 8175718]; GABRG3 (HPRD) [PMID 8175718]; PRKCG (BioGRID/HPRD) [PMID 12091471]; TNS3 (IntAct) [PMID 31585087].
GABRA4 is in a complex with GABRB2 (IntAct) [PMID 14681455, 18790874]; GABRB3 (IntAct) [PMID 14681455, 18790874, 35355020]; GABRD (IntAct) [PMID 14681455, 18790874, 35355020].